# FOXP1 (forkhead box P1) (part 1 of 4)

Organism: Homo sapiens
Source: UniBind robust binding sites
Method: ChIP-seq peaks with a well-placed motif match, within 1000 bases of a transcription start site; from most of the collection's experiments

Genes with a site, most supported first (8583):
ENSG00000290039, FOXP1, ZBTB20, AC026341.1, ENSG00000288896, ING3, TMEM167B, TMEM167B-DT, BROX, AIDA, SIDT2, ASB8, STAT6, TCP11L2, DLEU2, MEIS2, CTDSPL2, TNFAIP1, IFT20, SPOP, DHX40, CANT1, PHLPP1, TBC1D17, AKT1S1,
WDR48, SCN11A, ELOVL6, NADK2, MGAT1, ENSG00000280161, HBP1, TTI2, SNORD13, ZNF250, ENSG00000101883, NKAPP1, RERE, WASF2, TESK2, ENSG00000288208, OMA1, NFIA, JAK1, DHTKD1, ZNF33B, LOC105378268, ARID5B, ZSWIM8, CPEB3,
LINC02733, ATG2A, ARAP1, CTDSP2, RNF10, LOC128071547, PAN3, LCP1, AL137060.3, ENSG00000256221, LRP10, TIMM9, KIAA0586, AF111167.1, ENSG00000289340, TDP1, TYRO3, ENSG00000259838, BLOC1S6, ENSG00000260170, ISG20, POLR3K, RBL2, DHX8, HEXIM1,
AC142472.1, WBP2, CYTH1, ZNF875, ENSG00000279407, PIH1D1, MED25, YIPF4, AC062037.3, RNU4ATAC, ENSG00000265451, COPS7B, STK35, XRN2, AL117332.1, BCL2L13, ENSG00000270562, CHMP2B, MIR4795, MSL2, NOP14, GRK4, PI4K2B, STIM2, STIM2-AS1,
RHOH, RICTOR, BTN3A2, LOC105374988, AL356776.2, CCDC28A, CCDC28A-AS1, CITED2, SF3B5, PSMB1, TBP, AC072054.1, SRI, CBLL1, CBLL1-AS1, UBE3C, TRIB1, TSC1, GFI1B, PHF8, GNB1, ENSG00000232912, CDC42, IFNLR1, WDTC1,
ZNF362, ENSG00000233203, ENSG00000288804, PDE4B, BCL10, ENSG00000223653, TXNIP, ENSG00000206828, LINC00869, BOLA1, H2AC21, ANP32E, PRUNE1, MINDY1, CRTC2, SLC39A1, CREB3L4, EFNA1, LOC124900449, TAGLN2, PPOX, ENSG00000290115, ENSG00000259788, RABGAP1L, RABGAP1L-AS1,
NPL, CSRP1, ENSG00000228288, AC098934.4, LYPLAL1, DUSP10, DISC1, LNCATV, RPL23AP23, LGALS8, MLLT10, COMMD3, COMMD3-BMI1, MARCHF8, SLC29A3, LIPA, IFIT5, PCGF5, PI4K2A, MXI1, ATE1, ENSG00000226864, ENSG00000289568, ENSG00000255007, AMBRA1,
LPXN, ZFP91, ENSG00000255073, PRDX5, TRMT112, STARD10, SLC36A4, ENSG00000245552, TMEM123, CWF19L2, MPZL3, DCPS, LRRC23, GABARAPL1, CREBL2, GPR19, APOLD1, ATF7IP, ENSG00000244573, ENSG00000290040, EPS8, SINHCAF, FGD4, DNM1L, LOC124902923,
DDX23, TSFM, MDM2, TSPAN8, DUSP6, ENSG00000245904, BTG1, HAL, ENSG00000257878, IGF1, PLA2G1B, SBNO1-AS1, SBNO1, MIR8072, PSPC1, HMGB1, FOXO1, PHF11, ENSG00000176124, ENSG00000276089, CKAP2, CKAP2-DT, UBAC2, UBAC2-AS1, ENSG00000280129,
DAAM1, SNAPC1, RPS6KA5, GALK2, GABPB1-IT1, CCPG1, PIERCE2, MNS1, ADAM10, ENSG00000286897, RPS27L, TRIP4, TIPIN, C15orf61, IQCH-AS1, ENSG00000245750, UBL7, UBL7-DT, SIN3A, ISL2, EFL1, SAXO2, RNU7-195P, CHD2, MIR3175,
LINS1, ASB7, SNRNP25, TFAP4, POLR3E, MAZ, AC009133.4, SIAH1, Y_RNA, CMTR2, ZNRF1, ENSG00000166848, AC118754.2, ASGR2, PER1, SNORD118, EZH1, ENSG00000279602, NFE2L1, NFE2L1-DT, ANKRD40, LOC124904154, GDPD1, PPM1D, BCAS3,
H3-3B, UBALD2, ESCO1, PIK3C3, TCF4, BCL2, TRIP10, GPR108, MRPL4, FCHO1, ENSG00000273654, HPN, ZNF585A, ZNF585B, ECH1, EXOSC5, BCKDHA, KMT5C, AC020922.4, ZSCAN18, ADI1, LOC124907725, PUM2, SPAST, EHBP1,
SPRED2, DUSP11, LOC105373514, IL1R2, UXS1, EPC2, ARL5A, TANK, ENSG00000224467, TTC21B, ASNSD1, ASDURF, ENSG00000286165, GTF3C3, CFLAR, METTL21A, PLEKHM3, KANSL1L, AC006994.2, CNPPD1, RETREG2, KIZ, PCIF1, AL162458.1, AL161937.1,
LINC01275, ENSG00000287886, ADRM1, AP001442.1, ENSG00000237945, C2CD2, PIK3IP1, ENSG00000228839, BAIAP2L2, GTPBP1, CENPM, CRBN, TOP2B, MIR4442, LRRC2, SMARCC1, ARL6IP5, CNBP, RPL32P3, TIPARP, LINC00886, RSRC1, ECT2, PIK3CA, PIK3CA-DT,
OPA1, EEF1A1P23, TBC1D14, AC097382.3, SEPSECS, ENSG00000281501, HERC5, NFKB1, SLC9B2, ENSG00000248740, ANXA5, SPRY1, LOC101927259, HMGB2, ENSG00000288728, SELENOP, KIF2A, ARRDC3-AS1, CHD1, LOC100289230, MACIR, CDKL3, UBE2B, ENSG00000273345, DIAPH1,
ENSG00000228737, FBXO38, RBM22, MAT2B, CREBRF, ABCF1, ENSG00000290047, ITPR3, SRSF3, CCND3, KLHDC3, MEA1, LOC124901321, CD109, CD109-AS1, CDC50A, PNRC1, PNRC1-DT, PDSS2, ENSG00000287044, ENSG00000289198, LOC102723690, LOC102724087, AL606970.1, TNRC18,
ENSG00000290091, HDAC9, HIBADH, PLEKHA8, ENSG00000231170, ZNF3, RN7SKP54, ENSG00000289434, LINC-PINT, TMEM140, RNY3, XPO7, STAR, LINC01602, TRAM1, LACTB2-AS1, OSR2, AC016877.3, NACA4P, RRM2B, ENSG00000246263, RAD21, RAD21-AS1, MIR3610, AC068228.3,
SLC45A4, PSIP1, CCDC107, RMRP, ENSG00000288571, ENSG00000289159, AUH, PTBP3, PHF19, RNU6ATAC, MAN1B1, MAN1B1-DT, PNPLA7, TBL1X, HTATSF1, ANKRD65, ATAD3C, MIB2, NADK, CEP104, DFFB, PHF13, EIF2S3P1, MTOR, RNU5E-4P,
UQCRHL, BX284668.6, ENSG00000290122, ENSG00000158747, MICOS10, MICOS10-DT, ENSG00000270136, HP1BP3, ECE1, CNR2, ENSG00000259984, TMEM50A, TRNP1, ENSG00000224311, IFI6, STX12, AL020997.2, AL353622.2, TAF12, AL360012.1, RNU11, CDCA8, SF3A3, MYCBP, ERMAP,
SVBP, DMAP1, RNU5F-1, RNU5D-1, RNU5E-6P, EIF2B3, TMEM69, LINC02808, CDKN2C, EPS15-AS1, BTF3L4, ENSG00000237663, TUT4, ECHDC2, ENSG00000230953, MRPL37, CYB5R5, AL035411.3, KANK4, DNAJC6, SRSF11, AL353771.1, CTH, PIGK, ENSG00000289212,
USP33, MIGA1, RNA5SP21, DNAJB4, AC103591.3, PRKACB, GNG5, ODF2L, SELENOF, LMO4, ZNF644, EPHX4, ENSG00000289483, PALMD, CDC14A, AL589990.1, EXTL2, SLC30A7, AC093157.2, NTNG1, TAF13, SORT1, CEPT1, DRAM2, CIMAP3,
HIPK1, HIPK1-AS1, ENSG00000225650, CSDE1, ATP1A1-AS1, LOC105378933, AL139420.2, RNVU1-4, PDZK1, HJV, RNVU1-6, ENSG00000233396, AC239799.2, FMO5, LOC128071544, RNVU1-22, OTUD7B, RNU2-17P, GOLPH3L, RNU6-1309P, RORC, RPL34P5, PBXIP1, LMNA, TSACC,
CCT3, UFC1, APOA2, ATF6, ATF6-DT, NOS1AP, UAP1, ALDH9A1, ENSG00000215838, ENSG00000272205, MPC2, BLZF1, NME7, KIFAP3, ZBTB37, GAS5, RC3H1, RC3H1-DT, ENSG00000273062, ENSG00000232750, TOR1AIP1, AL353708.3, ENSG00000228918, TPR, ENSG00000232212,
RGS1, TMEM9, ENSG00000288925, SNRPE, AL592146.2, EIF2D, CD55, UTP25, RNU5A-8P, DTL, INTS7, ATF3, NSL1, TATDN3, RRP15, LYPLAL1-DT, BPNT1, MTARC1, ENSG00000286231, H3-3A, ENSG00000270598, ITPKB-IT1, IBA57, CCSAP, NUP133,
ENSG00000223635, AL355472.3, ENSG00000289057, AL160408.2, LINC01132, LINC01348, TOMM20, RBM34, ENSG00000289114, ARID4B, GGPS1, TBCE, GNG4, KMO, EXO1, ENSG00000288723, RPL23AP20, KIF26B, TFB2M, CNST, SH3BP5L, MIR3124, LARP4B, WDR37, SKIDA1,
AL358780.1, KIAA1217, ARHGAP21, MASTL, YME1L1, ACBD5, ENSG00000288874, EPC1, HNRNPF, ERCC6, DNAJC12, HNRNPH3, PBLD, PPA1, PSAP, PPP3CB, PPP3CB-AS1, SEC24C, LOC124902453, AC063962.1, LINC00857, CCSER2, LOC124902473, IFIT2, RPP30,
MARCHF5, ENSG00000232805, MMS19, SLC25A28, ENSG00000260475, COX15, CUTC, ENSG00000285932, SCD, ENSG00000231188, HIF1AN, OGA, KCNIP2-AS1, C10orf95-AS1, NT5C2, AL360182.2, PDCD4, ENSG00000203497, TCF7L2, ABLIM1, AL391988.1, PRDX3, PLEKHA1, ENSG00000279982, CYP2E1,
TOLLIP, TOLLIP-DT, CTSD, TSSC4, TRIM22, TAF10, SYT9-AS1, AC079296.2, DENND5A, WEE1, ENSG00000289518, GALNT18, PIK3C2A, MRGPRX3, TSG101, ENSG00000289499, METTL15, RPL7AP58, PRRG4, FBXO3, EHF, TRIM44, ENSG00000241228, PHF21A, ATG13,
HARBI1, NR1H3, ACP2, CNOT12, AP000781.1, LINC02739, ENSG00000255139, AP000640.1, AP003306.1, LBHD1, UQCC3, TMEM179B, AP001160.3, NXF1, STX5, STX5-DT, WDR74, RNU2-2, SLC3A2, SNHG1, SNORD25, SNORD27, SNORD26, LINC02724, SLC25A45,
MALAT1, AP000769.2, AP001107.3, ANKRD13D, CARNS1, UNC93B1, KMT5B, LAMTOR1, ANAPC15, FCHSD2, MRE11, ANKRD49, BIRC3, AASDHPPT, KBTBD3, ATM, LOC100132078, TIMM8B, SDHD, ENSG00000255292, ZW10, CADM1, UBE4A, IFT46, RPS25,
TRAPPC4, ENSG00000283704, SLC37A4, DPAGT1, SC5D, ENSG00000289832, TULP3, PARP11, C12orf57, RNU7-1, U47924.2, C1S, M6PR, LOC374443, CLEC12B, LINC02366, ENSG00000277705, CDKN1B, STRAP, PLEKHA5, SOX5, IRAG2, MED21, MRPS35, ENSG00000256377,
DENND5B, PUS7L, IRAK4, TMEM117, SCAF11, ENSG00000289046, SLC38A2, RPAP3, ENSG00000257433, ENSG00000269514, TMBIM6, RACGAP1, LIMA1, FAM186A, TMT1A, ENSG00000289695, OR7E47P, KRT8, KRT18, EIF4B, HNRNPA1, DNAJC14, TMEM198B, RAB5B, BAZ2A,
ENSG00000278400, NEMP1, NAB2, DDIT3, AC022511.1, RAP1B, ENSG00000289173, CNOT2, PRANCR, LGR5, ZFC3H1, THAP2, LIN7A, NUDT4, ENSG00000257252, CRADD, ELK3, CDK17, APAF1, IKBIP, BLTP3B, ACTR6, SPIC, CHPT1, AC010205.1,
TMEM263, ISCU, MIR4496, AC002375.1, SH2B3, ERP29, OAS1, DRC10, TPCN1, MED13L, MAP1LC3B2, TAOK3, PRKAB1, SIRT4, CAMKK2, LINC02985, DDX55, RAN, AL512652.1, SPATA13, PARP4, USP12, RPL21, ENSG00000234772, ENSG00000275294,
ENSG00000261485, LINC00426, FRY, ENSG00000237637, N4BP2L2, RFXAP, ALG5, EXOSC8, NHLRC3, ENSG00000215483, SLC25A15, SUGT1P3, ELF1, TSC22D1, SLC25A30, ENSG00000251015, SUCLA2, ITM2B, FNDC3A, ARL11, INTS6, WDFY2, UTP14C, DIS3, PIBF1,
ENSG00000223458, LINC01038, SLITRK5, MIR4500HG, MIR17HG, CLDN10, GPR18, GGACT, TPP2, TEX30, ABHD13, LIG4, ING1, CUL4A, CCNB1IP1, METTL17, SUPT16H, LOC107984643, TRAV2, DAD1, SLC7A7, NRL, NFATC4, KHNYN, CBLN3,
AP4S1, DTD2, RNU6-8, EAPP, RPL23AP70, AL121790.2, LOC105370460, DORIP1, ENSG00000258633, RPS29, KLHDC2, ENSG00000214900, VCPKMT, AL163953.1, CNIH1, ATG14, ARID4A, ENSG00000288928, MIR4708, RPL21P8, ENSG00000289208, MIR5694, ENSG00000258623, RNU6-921P, ZFP36L1,
AL133445.3, MED6, RBM25, ENSG00000258813, AF107885.2, IRF2BPL, AC007686.3, AHSA1, VIPAS39, GTF2A1, GTF2A1-AS1, FOXN3, YY1, PPP2R5C, HSP90AA1, WDR20, FMN1, NOP10, NUTM1, ZNF770, ENSG00000288808, BMF, CHAC1, OIP5-AS1, OIP5,
NUSAP1, MGA, ZNF106, CCNDBP1, AC068724.1, LOC124903478, GOLM2, ENSG00000289277, ENSG00000259354, SLC30A4, ENSG00000179362, RN7SL494P, GABPB1, ENSG00000244879, RNU6-90P, ATOSA, ENSG00000287500, PIGB, PIGBOS1, AC025271.3, RNF111, SNX1, CIAO2A, PIF1, CLPX,
RNU5A-1, RNU5B-1, FAM219B, Metazoa_SRP, NEIL1, ENSG00000275645, AC090181.2, MORF4L1, ENSG00000258010, MIR549A, UBE2Q2P1, LINC00933, ENSG00000291028, FAM174B, AC106028.2, AC106028.4, ENSG00000289200, LINC02251, IGF1R, TM2D3, ENSG00000289028, FAM234A, SSTR5, SSTR5-AS1, CLCN7,
CRAMP1, IFT140, ENSG00000278987, LINC00921, ENSG00000290183, IFT38, LINC01569, DNAJA3, RBFOX1, CARHSP1, AC012178.1, ENSG00000261617, RMI2, LOC105371083, TXNDC11, AC003009.1, LINC02186, AC026401.1, SMG1, ENSG00000260352, AC099518.6, GDE1, ACSM1, PALB2, DCTN5,
NUPR1, YPEL3, YPEL3-DT, FBRS, FUS, AKTIP, LRRC36, DPEP2, ENSG00000289618, LOC102723786, IST1, ENSG00000260848, AC099508.2, CFDP1, AC009163.7, ENSG00000197943, MPHOSPH6, ENSG00000261029, HSBP1, CDH13-AS2, ENSG00000288849, MBTPS1, ENSG00000260018, USP10, COX4I1,
EMC8, MAP1LC3B, ENSG00000287351, CRK, INPP5K, ENSG00000279340, ENSG00000280254, ASGR1, EIF5A, AC129492.2, AURKB, AC002553.1, DRC3, TOM1L2, LOC124904114, ENSG00000290544, DHRS7B, ENSG00000289453, SPAG5, ENSG00000227543, DHRS13, ENSG00000264031, AC138207.4, NF1, ZNF207,
MIR632, AC022706.1, PEX12, GGNBP2, YWHAEP7, SOCS7, CDK12, ERBB2, GRB7, KRTAP3-1, KRTAP9-6, RNA5SP442, ODAD4, LOC124904138, DUSP3, TMEM101, LSM12, ENSG00000262879, TBKBP1, ENSG00000289599, AC005920.1, AC005920.3, MBTD1, UTP18, AKAP1,
AKAP1-DT, MSI2, ENSG00000286732, SRSF1, ENSG00000266086, ENSG00000279069, SUPT4H1, RNF43, TRIM37, LOC124904039, PRR11, RNU6-450P, BRIP1, SNORD104, SNHG25, SNORA50C, ENSG00000281311, ENSG00000264057, RNA5SP444, PRKAR1A, MAP2K6, ENSG00000267653, ENSG00000227036, RAB37, SLC16A5,
CDK3, RNF157-AS1, LOC105371899, ENSG00000280122, SEC14L1, LINC01987, TK1, AFMID, SCAT1, AC100791.2, LOC124904072, BAHCC1, AP001178.3, TGIF1, ENSG00000177337, ENSG00000262001, MTCL1, GACAT2, NDUFV2, ENSG00000265257, ENSG00000288939, ANKRD12, NDUFV2-AS1, IMPA2, SEH1L,
RNU6-316P, HRH4, DSG2, TTR, TRAPPC8, RNF138, ENSG00000265008, GAREM1, LOC112268208, MAPRE2, ZNF24, ELP2, SLC39A6, ENSG00000288917, SMAD2, SMAD7, SRP72P1, SKA1, SMAD4, C18orf54, STARD6, NEDD4L, AC105105.3, PIGN, ENSG00000279221,
SOCS6, ZNF407, ZNF407-AS1, ENSG00000279397, TXNL4A, PLPP2, BSG, ENSG00000267751, RNF126, FSTL3, ENSG00000267530, LOC101928450, WDR18, ENSG00000267736, STK11, TIMM13, MIR7850, NCLN, PIP5K1C, EEF2, SH3GL1, DPP9, TICAM1, PLIN3, RPL36,
INSR, XAB2, PET100, ENSG00000268400, MAP2K7, AC010336.1, AC010336.2, AC022146.2, CD320, KRI1, ILF3, ILF3-DT, SPC24, NFIX, ZSWIM4, BRME1, CC2D1A, MISP3, ENSG00000141858, ASF1B, ADGRL1-AS1, ENSG00000290070, MRPL34, RPL18A, ELL,
ZNF566, ZNF566-AS1, ZFP30, DPF1, HNRNPL, GMFG, ENSG00000290031, AKT2, TMEM91, ENSG00000255730, ZNF428, RTN2, OPA3, EML2, SLC1A5, BBC3, GRWD1, SNRNP70, AC011450.1, FUZ, ENSG00000289950, ZNF331, LENG8, PPP6R1, U2AF2,
ZNF547, TRAPPC2B, ENSG00000268133, ZNF548, ENSG00000269533, ZNF497, ENSG00000252211, ENSG00000268230, ENSG00000269054, EIPR1, ENSG00000236008, HPCAL1, AC106875.2, ENSG00000224220, ASXL2, ADGRF3, GTF3C2, GTF3C2-AS2, AC104695.4, PPP1CB, LOC100505774, YPEL5, RMDN2, GALM, SOS1,
MAP4K3, MTA3, PRKCE, CRIPT, PIGF, ERLEC1, ENSG00000115239, SPTBN1, RTN4, PAPOLG, UGP2, ENSG00000289943, LOC101927661, LINC01829, PPP3R1, PPP3R1-AS1, TIA1, NAGK, AC007881.3, MPHOSPH10, PCGF1, MRPL19, RETSAT, ELMOD3, KDM3A,
RNU2-63P, LOC105374852, FABP1, IGKV6D-41, TMEM127, LMAN2L, CNNM3, ENSG00000289135, AFF3, ENSG00000281162, ENSG00000289167, LIMS1, BCL2L11, ZC3H8, LOC124906194, ENSG00000224967, TMEM177, LINC01101, CLASP1, NIFK-AS1, MAP3K2, MAP3K2-DT, PROC, SMPD4BP, MZT2A,
HNMT, ACVR2A, RBM43, ARL6IP6, PRPF40A, BAZ2B-AS1, PSMD14-DT, COBLL1, AC019197.1, SP5, LINC01124, CIRSR, SCRN3, WIPF1, NFE2L2, AC079305.1, MIR4437, ENSG00000289389, AC005540.1, ENSG00000233766, SLC39A10, STK17B, PGAP1, SPATS2L, CLK1,
NIF3L1, PPIL3, ENSG00000289294, ENSG00000227946, INO80D, PIKFYVE, ENSG00000288732, SPAG16, ENSG00000196096, TNS1, TMBIM1, LOC124906119, ENSG00000290093, INHA, OBSL1, LOC105373888, SP100, ENSG00000289018, ILKAP, AC114730.1, NRSN2-AS1, NRSN2, FKBP1A, ENSG00000274322, MIR6869,
ATRN, TMX4, ENSG00000229766, BFSP1, DSTN, ENSG00000202260, RALGAPA2, LOC284788, LINC00261, CST9, ACSS1, AL121583.1, ENSG00000286311, LOC101929698, CBFA2T2, EIF2S2, GDF5, RBM39, ENSG00000289872, RPN2, SNORA60, SNORA71E, ADA, CCN5, SLC35H1,
LOC124904917, SNAI1, PEDS1-UBE2V1, PEDS1, RIPOR3-AS1, TSHZ2, PFDN4, CSTF1, VAPB, OGFR, ENSG00000225978, HAR1B, ENSG00000274915, PCMTD2, AP000477.1, APP, ENSG00000156273, GART, SON, ENSG00000159216, CLDN14, ENSG00000205622, ENSG00000227702, ABCG1, AP001625.2,
ADARB1, SSR4P1, COL6A1, ADA2, PEX26, AC016027.1, ENSG00000288683, TRMT2A, RANBP1, CRKL, ENSG00000211678, RSPH14, CRYBB2, Z93930.2, SEC14L4, PATZ1, ENSG00000213888, PRR14L, ISX, Z82244.2, RBFOX2, APOL2, EIF3D, ENSG00000287236, MAFF,
TAB1, TNRC6B, ENSG00000261202, RANGAP1, POLR3H, POLDIP3, Z93241.1, RNU12, CYB5R3, BIK, TYMP, SETD5, MTMR14, CHCHD4, TMEM43, SLC6A6, ANKRD28, TBC1D5, ENSG00000223791, NKIRAS1, CLASP2, CCDC13-AS1, KIF9, KLHL18, HYAL3,
NAA80, ABHD14B, ATXN7, LOC105377155, SENP7, PCNP, ENSG00000239828, BBX, POLQ, SLC49A4, HSPBAP1, ABTB1, LOC105374101, COPG1, MBD4, IFT122, TMCC1, CDV3, AMOTL2, ZBTB38, TFDP2, DIPK2A, AC093001.2, LOC101928105, LINC00881,
ENSG00000289409, RPL21P43, FHL1P1, SEC62, FNDC3B, TBL1XR1, TTC14, TTC14-DT, DCUN1D1, POLR2H, VPS8, ETV5, DNAJB11, TBCCD1, ENSG00000197099, TMEM44, ENSG00000229334, TNK2, TFRC, UBXN7, LRCH3, RNU6-621P, PCGF3, PCGF3-AS1, POLN,
HAUS3, ENSG00000290263, TMEM128, ENSG00000289032, SLC2A9-AS1, LCORL, ADGRA3, PPARGC1A, TBC1D19, TLR1, RFC1, PDS5A, RBM47, RNU6-158P, CHIC2, CRACD, AASDH, ENSG00000269921, STAP1, YTHDC1, UGT2B4, RASSF6, CXCL2, ENSG00000289241, CNOT6L,
SEC31A, THAP9, THAP9-AS1, LIN54, ARHGAP24, ENSG00000284968, KLHL8, FAM13A, TIGD2, AC105445.1, ENSG00000248161, UBE2D3, LINC02945, SEC24D, BBS12, ENSG00000224786, PGRMC2, JADE1, SCLT1, C4orf33, ELF2, ENSG00000290022, MAML3, CLGN, GAB1,
SMAD1, AC097372.1, SH3D19, FHIP1A, TRIM2, ENSG00000288637, FGA, ETFDH, C4orf46, CLCN3, SAP30-DT, ENSG00000249096, LRP2BP, ANKRD37, SORBS2, MTNR1A, ENSG00000272297, MRPL36, CFAP90, ENSG00000279264, RNU6-1079P, AC008875.3, ENSG00000177738, ANXA2R, ANXA2R-AS1,
SETD9, LOC101928505, TRIM23, TRAPPC13, SHLD3, MAST4, AC010273.2, FCHO2, SCAMP1, SCAMP1-AS1, JMY, HOMER1, AC026726.1, MEF2C-AS2, NR2F1-AS1, NR2F1, AC009126.1, RGMB, SEMA6A, ENSG00000250678, SRFBP1, CEP120, CSNK1G3, RAPGEF6, RAD50,
AC010307.3, CAMLG, PCBD2, ENSG00000279799, ENSG00000275646, CDC25C, ENSG00000120709, HSPA9, SPRY4, LINC01844, NR3C1, RPL35AP17, ENSG00000239602, SLC26A2, TNIP1, ENSG00000289970, CCDC69, LARP1, FAXDC2, CNOT8, RNF145, AC134043.2, SLU7, RARS1, PANK3,
SPDL1, LOC105377730, ENSG00000289170, ENSG00000253428, RNF44, RUFY1, CANX, MGAT4B, SQSTM1, ENSG00000278965, ENSG00000230438, LINC01011, DSP-AS1, TMEM14B, TMEM14B-DT, ENSG00000272162, TMEM170B, FAM8A1, ENSG00000286885, RNF144B, CDKAL1, SOX4, RIPOR2, LOC105374981, H3C2,
ENSG00000291338, H2BC5, ENSG00000289117, H3C4, H2AC7, ENSG00000282988, H2BC7, H3C6, H3C9P, ENSG00000290055, H2BC11, H2AC11, H2AC13, H2BC14, H2AC14, H4C11, H4C12, LINC02569, TUBB, HCG27, AL662844.4, MICB, ZBTB12, NUDT3, STK38,
RNF8, PGC, TRERF1, ATP6V0CP3, BICRAL, RPL7L1, ENSG00000231113, CENPQ, MMUT, MCM3, LINC01564, LRRC1-DT, DST, PHF3, SCAT8, FAM135A, FAM135A-AS1, MIR30A, TMEM30A-DT, PHIP, FBXL4, ENSG00000289020, SCML4, RNU6-653P, MARCKS,
MROCKI, SMPDL3A, NCOA7, STX7, VNN3P, AL023693.1, ENSG00000288714, VTA1, NMBR, HIVEP2, FBXO30, EPM2A-DT, SASH1, GINM1, ZBTB2, MIR1273C, MIR3692, AL627422.2, SFT2D1, LOC100289495, CCR6, AL121935.2, ENSG00000289838, FAM120B, GPR146,
TMEM184A, EIF3B, RNU6-215P, WIPI2, EIF2AK1, USP42, DAGLB, RPA3, LOC105375170, RPS2P32, LOC100506236, SNX10, ENSG00000235669, ENSG00000196295, ELMO1, COA1, LINC00957, ENSG00000285596, ENSG00000290758, H2AZ2, H2AZ2-DT, CCM2, ENSG00000290107, BNIP3P11, RABGEF1P1,
TBL2, CLDN4, CDK6-AS1, SAMD9, CPSF4, CYP3A43, MCM7, AP4M1, ZCWPW1, MEPCE, FIS1, IFRD1, FEZF1, FEZF1-AS1, HYAL4, POT1, ENSG00000224897, HILPDA, HILPDA-AS1, ENSG00000273184, TSPAN33, CREB3L2-AS1, SSBP1, WEE2-AS1, CASP2,
ENSG00000231840, ENSG00000286171, AC073140.2, LOC728743, ENSG00000214106, DNAJB6, LINC01022, MIR5707, LINC02950, FDFT1, ENSG00000253257, ZDHHC2, FGL1, PIWIL2, ENSG00000254064, TNFRSF10B, TNFRSF10B-AS1, ADAM28, BNIP3L, SDAD1P1, ADRA1A, FZD3, AP3M2, AC103724.3, CHRNA6,
AC064807.2, DNAJC5B, ENSG00000285655, NCOA2, AC111149.2, HNF4G, ENSG00000261618, MIR5708, ZBTB10, AC012533.1, WWP1-AS1, DECR1, TRIQK, UQCRB, UQCRB-AS1, CTHRC1, OXR1, ENY2, EIF3H, UTP23, DEPTOR, ENSG00000245330, RNA5SP277, AC016405.2, ENSG00000254388,
FBXO32, MTSS1, ENSG00000253438, NDRG1, LINC02055, ENSG00000280326, ENSG00000253196, SMARCA2, RFX3, ENSG00000288963, RCL1, NFIB, CCDC171, FOCAD, RIGI, B4GALT1-AS1, NOL6, UBAP1, ENSG00000227383, NUDT2, KIF24, TLN1, HINT2, TMEM8B, FAM221B,
ENSG00000285645, RNF38, ZBTB5, FRG1HP, RNU6-599P, LINC01506, PTAR1, TRPM3, NMRK1, TLE4, NAA35, ENSG00000233081, SPTLC1, ZNF169, RNU6-669P, MIR6081, ERCC6L2-AS1, ERCC6L2, ZNF510, TRIM14, NR4A3, TXN, RABGAP1, ENSG00000286718, STRBP,
LHX2-AS1, GOLGA1, ST6GALNAC6, ZER1, UBE2V1P4, TOR1A, ENSG00000288924, EXOSC2, NUP214, PRRT1B, CACFD1, PMPCA, ENTR1, SEC16A, C9orf163, TUBB4B, EHMT1, ENSG00000255585, AL672277.1, FAM9B, ARHGAP6, TRAPPC2, RBBP7, SH3KBP1, EIF2S3,
ZNF182, SPACA5, GRIPAP1, FAAH2, SNX12, ZMYM3, NONO, RHOG2P, OGT, PABPC5, PABPC5-AS1, GLA, HNRNPH2, RNF128, LHFPL1, NKAP, ENSG00000282933, CUL4B, MCTS1, ZDHHC9, AIFM1, AL139234.1, ENSG00000286448, MTCO3P12, MTATP8P1,
MTATP6P1, ENSG00000225880, LINC01128, ENSG00000230021, NOC2L, PLEKHN1, AL390719.3, SDF4, B3GALT6, TAS1R3, AL691432.2, CDK11A, ENSG00000227775, FAAP20, SKI, ENSG00000228037, TPRG1L, AL513320.1, WRAP73, ENSG00000231510, ENSG00000226944, ACOT7, AL031848.2, ESPN, AL031848.1,
NOL9, TAS1R1, ENSG00000228750, CAMTA1, ERRFI1, ENSG00000238290, ENSG00000232848, ENSG00000227634, SLC2A5, ENSG00000289914, LINC02606, PIK3CD, AL357140.4, CTNNBIP1, KIF1B, MASP2, EXOSC10, ENSG00000230337, MTHFR, ENSG00000276470, NPPB, TMEM51-AS1, SPEN, SPEN-AS1, SRARP,
ENSG00000186301, CROCCP2, RCC2, ENSG00000290096, ENSG00000225387, ENSG00000240490, RNF186, RNF186-AS1, PLA2G2D, AL139254.3, PINK1, MIR6084, KIF17, SH2D5, AL663074.1, ENSG00000236936, ALPL, ENSG00000283234, ENSG00000285752, ZBTB40, C1QB, ENSG00000229010, HNRNPR, MDS2, RPL11,
PITHD1, ELOA-AS1, LYPLA2, GALE, HMGCL, IL22RA1, RCAN3, SRRM1, ENSG00000284657, RSRP1, AL031432.3, PAQR7, DHDDS, HMGN2, RPS6KA1, ENSG00000289452, ARID1A, AL512408.1, ENSG00000290006, ENSG00000289554, NR0B2, NUDC, TENT5B, SLC9A1, ENSG00000289576,
PTAFR, RCC1, ENSG00000279443, TRNAU1AP, ENSG00000229388, RPL27P4, AL357500.1, SRSF4, MECR, LINC01778, ENSG00000215900, SERINC2, COL16A1, AL136115.1, KHDRBS1, TMEM39B, LCK, HDAC1, RN7SKP16, AC099565.1, SMIM12, GPR199P, CFAP97P1, AL591845.1, AL353604.1,
MIR6732, MEAF6, SNIP1, AIRIM, INPP5B, UTP11, MACF1, AL442071.2, LOC130932201, CAP1, PPT1, SMAP2, ENSG00000290111, ZFP69B, NFYC, ENSG00000272145, MIR30C1, LOC100128362, AL391730.2, CTPS1, FOXJ3, P3H1, C1orf50, ENSG00000283580, ENSG00000288955,
ATP6V0CP4, SLC2A1, SLC2A1-DT, AC099795.1, RNU6-880P, C1orf210, AL139289.3, KDM4A, ENSG00000284989, IPO13, B4GALT2, SLC6A9, KLF17, RN7SL479P, RNU6-369P, RNF220, DYNLT4, ENSG00000290041, MUTYH, TOE1, KLHL27, RAD54L, MKNK1, MOB3C, CYP4A11,
PDZK1IP1, STIL, SLC5A9, BEND5, ENSG00000290102, OSBPL9, ZFYVE9, RN7SL788P, RPL9P12, CC2D1B, AL513218.2, AL591167.1, ZYG11A, CPT2, MAGOH, MAGOH-DT, TCEANC2, TMEM59, MIR4781, TMEM61, LOC105378736, PCSK9, USP24, MIR4422HG, ENSG00000260971,
LINC01767, PLPP3, FYB2, C8A, ENSG00000236341, C8B, MYSM1, JUN, LOC101926907, ENSG00000290013, AL136985.2, LINC02777, ENSG00000237352, PATJ, ENSG00000271200, USP1, MIR6068, ALG6, ITGB3BP, EFCAB7, PGM1, LEPROT, DNAI4, MIER1, ENSG00000289394,
SLC35D1, SERBP1, AL513166.1, LRRIQ3, FPGT, FPGT-TNNI3K, ACADM, ENSG00000230863, RABGGTB, SNORD45C, SNORD45A, ZZZ3, FUBP1, RNA5SP23, RPL7P10, LINC01361, AL035706.1, SPATA1, CTBS, ENSG00000284882, DDAH1, COL24A1, SH3GLB1, ENSG00000267561, GBP3,
GBP2, LOC105378842, CDC7, TGFBR3, BTBD8, RPL5, DIPK1A, RN7SL692P, ENSG00000225297, BCAR3, ENSG00000224093, DNTTIP2, GCLM, ABCA4, RPL21P26, CNN3, ENSG00000235501, RWDD3, RWDD3-DT, LINC02607, PTBP2, SNX7, TRMT13, SASS6, RTCA
